Organism: Homo sapiens
Source: singleCellBase
Tissue: Blood

Markers, PMID 31875561 (2):
POU5F1 SOX17

Cell type: Germ cells, Blood
Subtypes: Human primordial germ cells
Papers: Medulloblastoma Arises from the Persistence of a Rare and Transient Sox2 + Granule Neuron Precursor
